# ZNF454 (zinc finger protein 454)

Organism: Homo sapiens
Source: ChEA3 tissue library, adipose
Content: genes co-expressed with the factor in samples of this tissue

Co-expressed genes (300):
EIF4G3, OR52H1, PSPN, PRB1, CCDC38, CTD-2593A12.3, MTND4P16, MTND4P23, RP11-457M11.6, ZNF486, KIF3A, MTCO1P29, RNGTTP1, KCTD1, DEFB108B, RP4-669B10.6, RP11-449L13.2, MTCYBP11, MTND4P10, SSXP10, RP4-744I24.4, RP11-22B10.3, EFCAB10, TAS2R39, BRCC3P1,
LRRIQ1, ZFP64, SPHAR, SPATS2, ZNHIT6, CH507-152C13.4, CTAGE6, RP11-697H10.1, RP11-386M24.1, RP11-651P23.2, RP11-415D17.1, CYCSP24, CBX1, USH2A, CARM1LP, RP11-754I20.3, COQ10BP2, GOT2P1, ENAM, TXNDC2, USF1P1, RP11-428G5.7, RP11-311B14.1, MORN4, LCTL,
DDX3P2, MTND1P34, ANKRD13C-DT, SIMC1, PIGCP1, RP11-91K8.2, RP11-553D4.2, RP11-677M14.6, LRRFIP1P1, PTP4A1P1, PDCL3P6, RP11-58O3.1, PTP4A1P3, RP3-525L6.2, LDHAL6A, OR11A1, GABRB3, OR1S2, DLG5, BTBD10P2, FUT2BP, ZNF134, GMPS, AC133644.3, TCAF1,
C19orf44, GABRA4, RP11-1109M24.7, HSD3B2, RPL23AP40, MTCO3P31, RPL32P26, PCDHGC4, RP11-307I2.1, CTC-498M16.3, ZNF618, RP11-72B4.2, IGHVII-28-2, RP11-289A15.1, CRIPTO3, HMGXB4, CLDN16, RP11-852E15.1, RP11-59D5__B.3, AC093826.1, AC073072.6, KCNJ14, ZNF439, ARHGAP35, NEK1,
RP11-539G18.1, ZNF726, SPATS2L, RP4-800M22.4, UPF3AP3, COG6, BRPF3, ZNF215, SAP130, CTD-3193K9.1, PATE2, RP11-329J18.4, SLITRK3, STH, NBR2, AC073150.6, ERC1, RP11-368J22.2, MTND1P22, KCNRG, EMBP1, ESCO2, ZNF470, CDSN, TRAPPC2P2,
UGT2A1, AC016831.3, RPL29P12, AC008565.1, AC000041.8, MSH6, RP11-129B9.2, MTND5P8, CTD-2553L13.7, CREB3L2, MTND5P18, AC012513.4, ZNF605, LEO1, LIN54, ZBTB8OSP1, RP11-360D2.1, PHAX, RBISP2, GPR63, STPG1, TMEM210, DNAJC10, TMEM131, CDH8,
R3HDM1, ZNF630, SNIP1, MNS1, ATP13A5, TRIM60P19, OR2L2, RP11-541E12.1, FDPSP2, AC011043.2, AC011841.1, NUCLEOLIN, MTCYBP2, LRRC37A5P, TSPYL3, ADAMTS20, POU5F1B, OR4F13P, ABCC1, CCNK, BAZ1B, MTND5P5, ISG20L2, RIOK1, FLACC1,
SMARCA1, ANKRD11, FBXL7, GOLM1, TBC1D32, CCDC81, ARHGEF9, MEIS2, ERCC6, BNIP3P4, RTF1, ABC7-42404400C24.1, ABCF1, CYP51A1P3, RP11-480D4.4, RP11-449H3.2, ZNF713, B4GALT4, SART3, OR2A15P, PTPN14, CTD-3145H4.1, G3BP2, DNAH8, MTND5P2,
CEP290, PNMA2, PCYT1B, ZC3HAV1L, HIGD1AP8, FAM120B, ACTMAP, KRT26, RP4-717I23.2, ALG11, SNTN, ZHX3, MBTPS2, MTND5P33, POM121, YY1P1, SLC9A7P1, OR7E128P, SLIRP-OT1, OR2A14, ZFP82, CCDC148, MAGEB10, ZNF175, RBM22P3,
YEATS2, OR1J1, C8orf48, MED14, ARCN1, ZNF667, RP11-568K15.2, RP11-718B12.5, GTF2IRD1, ZNF542P, PCDHGA5, CCDC8, TTLL4, AC006461.2, RP11-310N16.1, UGT2B24P, ABI2, TECPR2, USP9YP14, ZPLD1, ELAVL1, OR7E136P, LKAAEAR1, MTCL2, DIRAS1,
RP11-74D7.1, MYH15, TM4SF20, ENTREP3, AC079781.8, MTND5P16, EIF3A, GJC1, PXDN, ZNF599, ZNF681, SMARCC1, MPZL1, NPAS2, TPR, NKRF, CDC42BPA, RIPPLY2, WDR87, RIMOC1, IFT81, RPL23AP7, OPN5, CNGB3, UGGT2,
MTND5P30, ANTXR1, MTND4P4, RGS17P1, MTND4P30, NDUFA8P1, AP000866.1, POLR1G, TFG, RNF214, KRT18P59, ZFHX4, ENPP7P8, EXOG, RPL17P19, CAPRIN1, CCDC142, ZNF114, ZNF585B, HMGN2P30, ZNF660, DPY19L3, CHAMP1, GLI2, RPSAP63
